Organism: Homo sapiens
Source: DSigDB
Evidence: text mining of abstracts

Genes named with it (98):
- TP53 (tumor protein p53): PMID 21765464, 24057882, 22227273, 23167625, 23652278, 22771771
- POLD4 (DNA polymerase delta 4, accessory subunit): PMID 23656793, 21796157, 20717005, 19685055, 21777697, 21174079
- BCL2L1 (BCL2 like 1): PMID 19665451, 23991582, 23524145, 20836993, 20691996, 21939759
- MYC (MYC proto-oncogene, bHLH transcription factor): PMID 24057882, 24013885, 21430081, 21745758, 20926002, 24469837
- PTGER4 (prostaglandin E receptor 4): PMID 20112374, 23390569, 23523954, 20830783, 20001844, 20034758
- TNFRSF10B (TNF receptor superfamily member 10b): PMID 24939851, 24939851, 21044953, 21044953, 24732433, 24732433
- TSC1 (TSC complex subunit 1): PMID 21586611, 23001726, 21878637, 20124728, 21666716, 24469837
- CBR1 (carbonyl reductase 1): PMID 24984018, 23385883, 21733822, 24838973, 22121107
- IL27 (interleukin 27): PMID 21631568, 21859454, 21859454, 21310253, 23817417, 20630498
- IFNG (interferon gamma): PMID 21621991, 20026064, 20513002, 20236322, 20030555, 22333315
- CEBPZ (CCAAT enhancer binding protein zeta): PMID 21727211, 21567098, 24627094, 23470621, 22225575, 20305374
- FLT1 (fms related receptor tyrosine kinase 1): PMID 22922496, 23782142, 20034758, 24549815, 22697257
- ERBB2 (erb-b2 receptor tyrosine kinase 2): PMID 20103725, 20480225, 20179229, 21384185, 23578727
- VEGFA (vascular endothelial growth factor A): PMID 21696999, 22951014, 25027008, 23114124, 20809260, 21532334
- ATP8A2 (ATPase phospholipid transporting 8A2): PMID 21187652, 21549198, 23705854, 20562220, 24867695, 23872169
- PTGES (prostaglandin E synthase): PMID 24984018, 21324324, 21983014, 19739114, 21905007, 21905007
- MMP3 (matrix metallopeptidase 3): PMID 21152323, 22227273, 22878602, 24472266, 24472266, 23817417
- DSC2 (desmocollin 2): PMID 24657540, 21796941, 24651872, 21648198, 24074306, 23543607
- MINDY3 (MINDY lysine 48 deubiquitinase 3): PMID 22278334, 23067387, 23067387, 20600917, 24316122, 22697257
- CBL (Cbl proto-oncogene): PMID 21115016, 21559762, 23943857, 24215382, 23857431, 20672310
- TNF (tumor necrosis factor): PMID 20180411, 22203392, 25097646, 19802504, 21745461, 20299600
- CASP9 (caspase 9): PMID 21051834, 23725138, 23725138, 23652278, 24520227, 23347845
- ATP4A (ATPase H+/K+ transporting subunit alpha): PMID 22260652, 21062104, 20407136, 21329403, 23250234, 24380809
- LEP (leptin): PMID 22780961, 24681547, 24681547, 19739114, 22198049
- ELF3 (E74 like ETS transcription factor 3): PMID 20082220, 22426890, 22126788, 21339042, 20926014, 20193113
- CROT (carnitine O-octanoyltransferase): PMID 24204682, 21245031, 21679424, 22776770, 24288673, 24626227
- STAT3 (signal transducer and activator of transcription 3): PMID 21678971, 21946257, 24945311, 24945311, 21397587, 21397587
- ABCA1 (ATP binding cassette subfamily A member 1): PMID 24349176, 23112250, 19685055, 24950067, 21384185, 22252523
- GCK (glucokinase): PMID 22452894, 22452894, 23170826, 23860526, 24246211
- MMP1 (matrix metallopeptidase 1): PMID 22937501, 23817417, 24579704, 24579704, 21182922, 24721459
- SETD2 (SET domain containing 2, histone lysine methyltransferase): PMID 24912818, 21882253, 24647425, 23731702, 23922700
- CYCS (cytochrome c, somatic): PMID 23899924, 23725138, 23652278, 23347845, 20623380, 22716247
- INS (insulin): PMID 24945567, 21348927, 21640730, 21673053, 24404139
- ISYNA1 (inositol-3-phosphate synthase 1): PMID 22878602, 22441428, 23590185, 23338062, 20514441, 20514441
- EGF (epidermal growth factor): PMID 22456425, 24528083, 23422093, 21882253, 24817927, 22675459
- RNASEH2A (ribonuclease H2 subunit A): PMID 20717005, 19685055, 20229271, 20229271, 21777697, 22891999
- KDR (kinase insert domain receptor): PMID 22780961, 24345486, 23322198, 22415852, 23731702, 23922700
- PGP (phosphoglycolate phosphatase): PMID 24025609, 24945311, 19910795, 20104024, 24817927, 21315485
- COX8C (cytochrome c oxidase subunit 8C): PMID 23296687, 20842641, 22564588, 23479193, 24631895, 21945423
- MMP2 (matrix metallopeptidase 2): PMID 24640603, 24087846, 21365830, 22139679, 22922496, 20709621
- MMP9 (matrix metallopeptidase 9): PMID 21587257, 24640603, 22139679, 24819536, 24374173, 22187234
- HSD17B1 (hydroxysteroid 17-beta dehydrogenase 1): PMID 20090335, 22552364, 22552364, 22382585, 24945311, 20526717
- VCAM1 (vascular cell adhesion molecule 1): PMID 21425947, 21425947, 23743972, 23743972, 20083195, 20538289
- CDH2 (cadherin 2): PMID 21215211, 24887090, 23670240, 21750550, 24374173, 21882253
- EDN1 (endothelin 1): PMID 20197398, 20047678, 23429763, 24291639, 24291639
- CD34 (CD34 molecule): PMID 22338137, 23566419, 21683949, 23148086, 22552364, 21138631
- CYP2C8 (cytochrome P450 family 2 subfamily C member 8): PMID 23996211, 23996211, 23157194, 22256989, 21739481, 24524664
- HSPA5 (heat shock protein family A (Hsp70) member 5): PMID 21567098, 22438966, 24692703, 23280445, 22784710, 20054003
- IRF6 (interferon regulatory factor 6): PMID 21490090, 23561827, 23485816, 24126890, 24349442, 21867538
- IL6 (interleukin 6): PMID 22516310, 20180411, 22203392, 22644591, 22644591, 21859454
- HK1 (hexokinase 1): PMID 24630832, 20858500, 20877132, 22039467, 23358696
- TYRP1 (tyrosinase related protein 1): PMID 21684012, 23595625, 22441428, 24692722, 24692722, 24269000
- BID (BH3 interacting domain death agonist): PMID 22386831, 24231592, 24085777, 20234350, 24113671, 22017620
- PRDX2 (peroxiredoxin 2): PMID 24014874, 20368969, 22168270, 24817927, 20709454
- HEBP1 (heme binding protein 1): PMID 20083195, 21174079, 25020598, 25020598, 20924967
- NSG1 (neuronal vesicle trafficking associated 1): PMID 23268707, 21796157, 24627094, 20124728, 21737646, 23857431
- PTGS1 (prostaglandin-endoperoxide synthase 1): PMID 22819976, 20082220, 20332349, 23528298, 21236424, 20958808
- PCNA (proliferating cell nuclear antigen): PMID 22366264, 20210736, 21683949, 21473289, 23643260, 23148086
- PPARG (peroxisome proliferator activated receptor gamma): PMID 20082220, 21577211, 23979202, 21559762, 21567098, 22903384
- ICAM1 (intercellular adhesion molecule 1): PMID 24252689, 21777697, 21777697, 20513002, 20513002, 23285691
- HBB (hemoglobin subunit beta): PMID 22629288, 23786935, 24489360, 24025609, 20570321, 22852870
- PARP2 (poly(ADP-ribose) polymerase 2): PMID 24968832, 21847707, 22922496, 20673699, 22546756, 22343223
- HMOX1 (heme oxygenase 1): PMID 23807846, 23001074, 20083195, 20083195, 21174079, 25020598
- VIM (vimentin): PMID 21258746, 21750550, 22570721, 21882253, 22828609, 24325753
- CASP8 (caspase 8): PMID 20394499, 24676394, 24676394, 23652278, 22546756
- CDT1 (chromatin licensing and DNA replication factor 1): PMID 21709099, 21709099, 22305971, 21835258, 21835258, 23803204
- AGT (angiotensinogen): PMID 21631568, 24740788, 21945423, 23209546, 22685343, 24064301
- NLRP1 (NLR family pyrin domain containing 1): PMID 24747017, 23922821, 23105133, 21540248, 22343223, 21720929
- PTGER1 (prostaglandin E receptor 1): PMID 23523954, 20830783, 20034758, 20655707, 21739481, 20035770
- DDR2 (discoidin domain receptor tyrosine kinase 2): PMID 22691715, 24287695, 21819606, 20585313, 22697257
- HBA1 (hemoglobin subunit alpha 1): PMID 23134145, 20015609, 21683949, 20697803, 24559584, 23922700
- IL2 (interleukin 2): PMID 22426890, 22688643, 20587703, 20026064, 24462674, 23149858
- RHO (rhodopsin): PMID 22808238, 20038863, 20445119, 20205602, 22256989, 19897019
- NELFCD (negative elongation factor complex member C/D): PMID 24800866, 22773310, 20236322, 21083751, 22294551
- PTGER3 (prostaglandin E receptor 3): PMID 22622465, 20015609, 22006370, 20034758, 24802614
- GPX1 (glutathione peroxidase 1): PMID 22096527, 21380809, 20626589, 21051919, 24417976, 22198049
- ESR1 (estrogen receptor 1): PMID 21729671, 20697803, 20179229, 22252523, 21720929
- VEGFC (vascular endothelial growth factor C): PMID 22429345, 21577211, 23979202, 24503405, 20830783, 20034758
- BCL2 (BCL2 apoptosis regulator): PMID 22088287, 22393942, 19665451, 19918950, 23643260, 21345578
- EGFR (epidermal growth factor receptor): PMID 20848776, 21246519, 23010081, 21217396, 24073313, 24085777
- SPAG11A (sperm associated antigen 11A): PMID 20112374, 23523954, 24518515, 20001844, 20034758, 21268125
- HYCC1 (hyccin PI4KA lipid kinase complex subunit 1): PMID 21410330, 21138631, 21205474, 22037194, 21057160
- CASP3 (caspase 3): PMID 22088287, 21727211, 20394499, 22366264, 23566419, 23643260
- EPHB2 (EPH receptor B2): PMID 22688643, 20848776, 23172668, 20682995, 21140284, 19685055
- MPO (myeloperoxidase): PMID 21782922, 24462351, 22060288, 20299600, 21762932, 25050315
- SLC7A1 (solute carrier family 7 member 1): PMID 21280565, 21380809, 20626589, 19506872, 21051919, 24950067
- MAPK3 (mitogen-activated protein kinase 3): PMID 22209876, 22200683, 22200683, 19664879, 23284895, 23284895
- MMP13 (matrix metallopeptidase 13): PMID 23338062, 24116274, 22369619, 22369619, 21182922
- PTEN (phosphatase and tensin homolog): PMID 21140284, 24721996, 22784710, 24469837, 23872169
- OPTN (optineurin): PMID 23116022, 20197398, 20180411, 22726614, 23817417, 20630498
- SLC25A20 (solute carrier family 25 member 20): PMID 25003576, 20219444, 20219444, 24025609, 23298270, 20672310
- FGF13 (fibroblast growth factor 13): PMID 23114124, 22209876, 22209876, 22200683, 22200683, 22262921
- ALOX5 (arachidonate 5-lipoxygenase): PMID 22128029, 22128029, 20202839, 24562695, 23085190, 21993002
- IL1B (interleukin 1 beta): PMID 22568247, 21069571, 23879003, 23879003, 20484034
- TAOK1 (TAO kinase 1): PMID 23987495, 24462351, 23749165, 21643627, 22022384, 24404139
- MCL1 (MCL1 apoptosis regulator, BCL2 family member): PMID 19665451, 21868575, 23001726, 21345578, 23524145, 20836993
- IL10 (interleukin 10): PMID 22203392, 23492757, 20299600, 24308155, 21730361, 20513002
- JUP (junction plakoglobin): PMID 21359561, 20374032, 20197018, 23332604, 21392822, 21543340

Compound: celecoxib
